microRNA set: RP11-611L7.1
Species: Homo sapiens
Database: miEAA, NPInter mature

microRNAs (20):
hsa-miR-300, hsa-miR-384, hsa-miR-328-3p, hsa-miR-212-5p, hsa-miR-877-3p, hsa-miR-3064-3p, hsa-miR-381-3p, hsa-miR-106a-3p, hsa-miR-346, hsa-miR-185-3p, hsa-miR-9-5p, hsa-miR-204-3p, hsa-miR-188-3p, hsa-miR-19b-1-5p, hsa-miR-6866-3p, hsa-miR-4644, hsa-miR-339-5p, hsa-miR-539-3p, hsa-miR-211-3p, hsa-miR-4306
